Organism: Canis lupus familiaris
Source: Gene Ontology annotations
Aspect: molecular function
Evidence codes: IEA electronic annotation

Genes annotated directly (1):
- PMCH: enables, IEA

GO term: melanin-concentrating hormone activity
The action characteristic of melanin-concentrating hormone, a cyclic peptide hormone that, upon receptor binding, induces melanin aggregation in melanocytes, and is also involved in regulating food intake and energy balance in mammals.
Identifier: GO:0030354
Parent terms: is a hormone activity
